Gene list: dead
Organism: Homo sapiens
Source: Harmonizome dataset GeneRIF Biological Term Annotations
Set type: biological term
Association: gene-biological term associations from literature-supported statements describing functions of genes
Measurement: association by literature curation

Genes (24):
- MIR24-1 (microRNA 24-1)
- DDX3X (DEAD-box helicase 3 X-linked)
- NR0B1 (nuclear receptor subfamily 0 group B member 1)
- CD300A (CD300a molecule)
- ITGAM (integrin subunit alpha M)
- DDX6 (DEAD-box helicase 6)
- LRG1 (leucine rich alpha-2-glycoprotein 1)
- C4BPA (complement component 4 binding protein alpha)
- CSF3 (colony stimulating factor 3)
- TP53 (tumor protein p53)
- HDAC1 (histone deacetylase 1)
- DDX5 (DEAD-box helicase 5)
- DDX39A (DExD-box helicase 39A)
- DDX54 (DEAD-box helicase 54)
- DDX1 (DEAD-box helicase 1)
- MDM2 (MDM2 proto-oncogene)
- DDX42 (DEAD-box helicase 42)
- RETN (resistin)
- EDC3 (enhancer of mRNA decapping 3)
- DDX3Y (DEAD-box helicase 3 Y-linked)
- MYC (MYC proto-oncogene, bHLH transcription factor)
- DND1 (DND microRNA-mediated repression inhibitor 1)
- DCP1A (decapping mRNA 1A)
- PNMT (phenylethanolamine N-methyltransferase)
